# positive regulation of hormone biosynthetic process

Organism: Mus musculus
Source: Gene Ontology annotations
Aspect: biological process
Evidence codes: IEA electronic annotation; IMP mutant phenotype; ISO sequence orthology

Any process that activates or increases the frequency, rate or extent of the chemical reactions and pathways resulting in the formation of hormones.

Genes annotated directly (4):
- Arnt (aryl hydrocarbon receptor nuclear translocator): involved in, IEA; ISO
- Egr1 (early growth response 1): involved in, IMP PMID:8703054
- Hif1a (hypoxia inducible factor 1, alpha subunit): involved in, IEA; ISO
- Lhcgr (luteinizing hormone/choriogonadotropin receptor): involved in, ISO

Further genes annotated to more specific terms (13):
Bmp6, Cyp17a1, Dab2, Gh, Igf1, Igf1r, Igf2, Mc2r, Nr5a2, Pomc, Por, Ppargc1a, Wnt4

Identifier: GO:0046886
Synonyms: positive regulation of hormone anabolism; positive regulation of hormone biosynthesis; positive regulation of hormone formation; positive regulation of hormone synthesis; up regulation of hormone biosynthetic process; up-regulation of hormone biosynthetic process
Parent terms: is a positive regulation of biosynthetic process; is a positive regulation of hormone metabolic process; is a regulation of hormone biosynthetic process
Regulates: positively regulates hormone biosynthetic process
Child terms with annotated genes: positive regulation of steroid hormone biosynthetic process (12); positive regulation of progesterone biosynthetic process (1)
